Organism: Homo sapiens
Source: Harmonizome dataset Pathway Commons Protein-Protein Interactions
Set type: interacting protein
Association: protein-protein associations from low-throughput or high-throughput protein-protein interaction data
Measurement: association by data aggregation

Genes (1461):
A2M, AAK1, AAMP, AARS1, ABCD3, ABCE1, ABCF1, ACACA, ACADM, ACAT1, ACIN1, ACLY, ACO2, ACOT13, ACOT8, ACOX1, ACP1, ACTA2, ACTB, ACTBL2, ACTC1, ACTG2, ACTL6A, ACTN1, ACTN4,
ACTR2, ACTR3, ADAMTSL4, AFDN, AGFG1, AGL, AGO1, AGO2, AGRN, AHCY, AHNAK, AHSA1, AIFM1, AIMP1, AIMP2, AKAP8, AKR1C1, AKR7A2, ALB, ALDH18A1, ALDH1B1, ALDH2, ALDH3A2, ALDH9A1, ALDOA,
ALDOC, ALG12, ALKBH7, ALYREF, AMPD1, ANK2, ANKFY1, ANKRD17, ANP32A, ANP32B, ANXA1, ANXA2, ANXA4, ANXA7, AP2A1, AP2A2, AP2B1, AP2M1, AP2S1, APOB, APOBEC3B, APOBEC3C, AQR, ARAP1, ARCN1,
ARF1, ARF5, ARF6, ARFGEF2, ARG1, ARHGEF1, ARL2, ARPC3, ARPC4, ARSB, ASAH1, ASNS, ATAD3A, ATAD3B, ATG16L1, ATG3, ATG4B, ATG7, ATP2A2, ATP5F1A, ATP5F1B, ATP5F1C, ATP5ME, ATP5MG, ATP5PO,
ATP6V1B2, ATP6V1G2, ATP9A, ATXN2L, AURKA, AURKB, AZGP1, AZI2, BAG2, BAG6, BCAP31, BCAS2, BCKDHA, BCL2L2-PABPN1, BCLAF1, BLVRB, BMP2K, BOLA2, BRI3BP, BRIX1, BROX, BUB3, BYSL, BZW2, C18orf32,
C1QBP, CACYBP, CAD, CALCOCO2, CALM1, CALML5, CALR, CAMK1D, CAMK2D, CAMK2G, CAMKK2, CAND1, CANX, CAP1, CAPN1, CAPNS1, CAPRIN1, CAPZA1, CAPZB, CARM1, CASC3, CAT, CAVIN1, CBL, CBR3,
CBX3, CC2D1A, CCAR1, CCDC9, CCNT1, CCT2, CCT3, CCT4, CCT5, CCT6A, CCT7, CCT8, CD2AP, CDC40, CDC5L, CDK1, CDK3, CDK4, CDSN, CELF2, CENPE, CEP250, CFL1, CHCHD3, CHD4,
CHLSN, CHMP2A, CHMP4B, CHTOP, CIRBP, CKAP4, CKAP5, CKB, CLIC1, CLIC2, CLIC5, CLNS1A, CLTA, CLTB, CLTC, CLTCL1, CMSS1, CNBP, CNN2, CNOT1, COL8A1, COMT, COPA, COPB1, COPB2,
COPE, CORO1B, CORO1C, COXFA4, CPNE1, CPSF6, CPSF7, CRKL, CRNKL1, CRP, CSE1L, CSNK1A1, CSNK1A1L, CSNK2A1, CSNK2B, CSTA, CSTB, CTPS1, CTSA, CTSD, CUL1, CUL3, CUL5, CWC15, CWC22,
CYCS, CYP2C8, CYP2E1, CYP4Z2P, DAB2, DAP3, DAPK3, DARS1, DAZAP1, DBN1, DCD, DDB1, DDOST, DDR1, DDX1, DDX17, DDX18, DDX20, DDX21, DDX24, DDX27, DDX39A, DDX39B, DDX3X, DDX3Y,
DDX42, DDX47, DDX5, DDX50, DDX54, DDX6, DECR1, DEK, DGAT2L7P, DHCR7, DHX15, DHX16, DHX30, DHX36, DHX57, DHX8, DHX9, DIAPH1, DICER1, DIMT1, DKC1, DLAT, DLD, DLST, DLX4,
DNAH2, DNAJA1, DNAJB1, DNAJB11, DNAJC10, DNAJC13, DNAJC7, DNM2, DNMT1, DOK1, DOK7, DPF2, DRG1, DSC1, DSC2, DSG1, DSG4, DSP, DST, DUT, DYNC1H1, DYNC1I2, DYNC1LI1, DYNC1LI2, DYNC2H1,
DYNLL1, EBNA1BP2, ECH1, ECPAS, EEA1, EED, EEF1A1, EEF1A1P5, EEF1A2, EEF1B2, EEF1D, EEF1E1, EEF1G, EEF2, EFTUD2, EGFR, EIF1AX, EIF2AK2, EIF2S1, EIF2S3, EIF3A, EIF3B, EIF3C, EIF3D, EIF3E,
EIF3F, EIF3G, EIF3H, EIF3I, EIF3K, EIF3L, EIF4A1, EIF4A3, EIF4E, EIF4G1, EIF4G2, EIF4G3, EIF4H, EIF5, EIF5A, EIF5A2, EIF5B, EIF6, ELAVL1, EMD, EMG1, ENO1, ENO2, EP400, EPB41,
EPB41L5, EPDR1, EPN1, EPPK1, EPRS1, EPS15, EPS15L1, ERH, ERLIN1, ERLIN2, ESR1, ESYT1, ESYT2, ETF1, ETS1, EWSR1, EXOSC10, EXOSC3, EXOSC9, EZR, F7, FAM120A, FAM91A1, FARSB, FASN,
FAU, FBH1, FBL, FBXL13, FBXO22, FDFT1, FEN1, FER, FERMT3, FKBP4, FLCN, FLG2, FLII, FLNA, FLNB, FLNC, FLOT1, FLOT2, FMR1, FN1, FNIP1, FNTA, FSCN1, FTO, FTSJ3,
FUBP1, FUBP3, FUS, FXR1, FXR2, FYTTD1, G3BP1, G3BP2, G6PD, GABARAP, GABARAPL1, GABARAPL2, GAK, GALE, GANAB, GAPDH, GAR1, GARS1, GART, GCN1, GDI2, GEMIN2, GEMIN4, GEMIN5, GFAP,
GLRX3, GLUD1, GLYR1, GM2A, GMPS, GNAI3, GNB1, GNB2, GNB4, GNL2, GNL3, GOLGA2, GOLGA4, GOLGA7, GOLGB1, GOLM1, GP1BB, GPC6, GPI, GPRC5A, GRB2, GRPEL1, GRWD1, GSK3A, GSK3B,
GSN, GSTK1, GSTO1, GSTP1, GTF2B, GTF2I, GTF3C1, GTF3C3, GTF3C4, GTPBP4, GUCY2F, GYG1, GYS1, H1-1, H1-10, H1-2, H1-3, H1-4, H1-5, H2AC1, H2AC12, H2AC13, H2AC14, H2AC19, H2AC20,
H2AC25, H2AC4, H2AC6, H2AC7, H2AJ, H2AX, H2AZ2, H2BC11, H2BC12, H2BC12L, H2BC13, H2BC14, H2BC15, H2BC17, H2BC18, H2BC21, H2BC26, H2BC3, H2BC5, H2BC7, H2BC9, H3-3A, H3-4, H3C15, H3C2,
H4C6, HACD3, HADHA, HADHB, HBA2, HBE1, HBG1, HBG2, HDAC1, HDAC2, HDAC6, HDLBP, HEBP1, HERC5, HIP1, HIP1R, HK2, HMGA1, HMGB1, HMGB2, HNRNPA0, HNRNPA1, HNRNPA1L2, HNRNPA2B1, HNRNPA3,
HNRNPAB, HNRNPC, HNRNPCL1, HNRNPD, HNRNPDL, HNRNPF, HNRNPH1, HNRNPH2, HNRNPH3, HNRNPK, HNRNPL, HNRNPM, HNRNPR, HNRNPU, HNRNPUL1, HNRNPUL2, HP1BP3, HPRT1, HRNR, HSD17B10, HSD17B4, HSP90AA1, HSP90AA2P, HSP90AB1, HSP90B1,
HSPA1B, HSPA1L, HSPA4, HSPA4L, HSPA5, HSPA6, HSPA7, HSPA8, HSPA9, HSPB1, HSPD1, HSPE1, HSPG2, HSPH1, HTATSF1, HYOU1, IARS1, ICAM1, IDI1, IDS, IGF2BP1, IGF2BP2, IGF2BP3, IGF2R, IGHG1,
IGHG2, IGHM, IGKV1-5, IGSF8, IKBKE, ILF2, ILF3, ILK, IMMT, IMPDH2, INPPL1, INTS1, IPO4, IPO5, IPO7, IQGAP1, IRGQ, IRS4, IST1, ITGA4, ITGA5, ITGAV, ITGB1, ITGB4, ITSN2,
JUP, KANK2, KARS1, KBTBD6, KEAP1, KHDRBS1, KHSRP, KIDINS220, KIF2C, KLB, KPNA2, KPNB1, KRR1, KRT1, KRT10, KRT13, KRT14, KRT15, KRT16, KRT17, KRT18, KRT19, KRT2, KRT24, KRT3,
KRT31, KRT33B, KRT35, KRT4, KRT5, KRT6A, KRT6B, KRT6C, KRT7, KRT71, KRT73, KRT75, KRT76, KRT77, KRT78, KRT8, KRT80, KRT82, KRT85, KRT9, KTN1, KYAT3, LACTB, LAMB2, LANCL1,
LARP1, LARP4, LARP4B, LARS1, LAS1L, LASP1, LCP1, LDHA, LDHB, LETM2, LGALS1, LGALS3BP, LGALS7B, LGMN, LIMA1, LIN7A, LMNA, LMNB1, LONP1, LRBA, LRPPRC, LRRC15, LRRC59, LSM12, LSM2,
LSM3, LUC7L2, LUC7L3, LUZP2, LYAR, LYPLA2, LYZ, MACF1, MACROH2A1, MAGOH, MAGOHB, MAP1A, MAP1B, MAP3K11, MAP4, MAPK1, MAPK14, MAPK8, MAPKAPK2, MAPRE1, MARK1, MARK2, MARK3, MARK4, MARS1,
MATR3, MBNL1, MCCC1, MCCC2, MCF2L, MCM2, MCM3, MCM4, MCM5, MCM6, MCM7, MDH2, MDN1, MELK, MEMO1, MET, MEX3C, MIDEAS, MIF, MKI67, MLEC, MOV10, MPP1, MPP2, MRE11,
MRPL13, MRPL19, MRPL43, MRPS15, MRPS16, MRPS22, MRPS23, MRPS27, MRPS28, MRPS31, MRPS34, MRPS5, MRPS6, MRPS9, MRTO4, MSH6, MSI2, MSN, MTDH, MTHFD1, MTPN, MTREX, MVP, MYBBP1A, MYCBP2,
MYH10, MYH14, MYH9, MYL12A, MYL12B, MYL4, MYL6, MYL6B, MYO18A, MYO1B, MYO1C, MYO6, NAA15, NACA, NAP1L1, NAP1L4, NAPA, NAPG, NARS1, NAT10, NBR1, NCBP1, NCCRP1, NCOA7, NDUFA2,
NDUFA5, NDUFA9, NDUFS1, NDUFS3, NDUFV2, NECAP2, NEDD4, NEK9, NFKB1, NFX1, NHP2, NIF3L1, NIP7, NIPSNAP1, NIPSNAP2, NME1, NOC3L, NOM1, NONO, NOP2, NOP56, NOP58, NPM1, NQO1, NQO2,
NRF1, NSMAF, NSUN2, NTPCR, NUAK1, NUCLEOLIN, NUDC, NUDT1, NUDT21, NUMA1, NUP153, NUP155, NUP188, NUP205, NUP210, NUP214, NUP88, NUP93, NXF1, OLA1, P4HB, PA2G4, PABPC1, PABPC3, PABPC4,
PABPN1, PACS1, PAFAH1B2, PAFAH1B3, PAICS, PAIP2, PAK1IP1, PAN2, PARP1, PCBD1, PCBP1, PCBP2, PCCA, PCCB, PCM1, PCMT1, PCNA, PDAP1, PDCD10, PDCD5, PDCD6, PDCD6IP, PDHA1, PDHB, PDIA3,
PDIA4, PDIA6, PDLIM5, PDPK1, PDXK, PEBP1, PELP1, PES1, PFKL, PFKP, PFN1, PFN2, PGAM2, PGAM5, PGK1, PHB1, PHB2, PHF5A, PHGDH, PI4KA, PICALM, PIGK, PIK3R2, PIM1, PIN1,
PIP, PKM, PKN1, PKN2, PKP1, PLEC, PLOD1, PLOD3, PLRG1, PLS3, PNN, PNP, POF1B, POLR1A, POLR1C, POLR2A, POLR2C, POLR2E, POP1, POTEE, POTEF, PPA1, PPIA, PPID, PPIE,
PPIH, PPIL1, PPL, PPP1CA, PPP1CC, PPP2CA, PPP2R1A, PPP2R2B, PPP3CB, PRDX1, PRDX2, PRDX3, PRDX4, PRDX6, PRKAA1, PRKAA2, PRKAB1, PRKAB2, PRKACA, PRKAG1, PRKAG2, PRKCA, PRKCB, PRKCD, PRKCI,
PRKCSH, PRKDC, PRMT1, PRMT5, PRP4K, PRPF19, PRPF3, PRPF38B, PRPF39, PRPF4, PRPF6, PRPF8, PRPH, PRPS2, PRRC2C, PSIP1, PSMA1, PSMA2, PSMA3, PSMA4, PSMA5, PSMA6, PSMA7, PSMB1, PSMB2,
PSMB3, PSMB4, PSMB5, PSMB6, PSMC1, PSMC2, PSMC3, PSMC4, PSMC5, PSMC6, PSMD1, PSMD11, PSMD12, PSMD13, PSMD2, PSMD3, PSMD4, PSMD9, PSME3, PSMG1, PSMG2, PSPC1, PTBP1, PTCD3, PTGES3,
PTK2B, PTPN11, PTPN23, PUF60, PUM1, PURA, PWP1, PYCR1, PYCR2, PYGL, PYM1, QARS, QKI, QPCT, RAB10, RAB11B, RAB11FIP5, RAB15, RAB1A, RAB33B, RAB35, RAB39A, RAB5C, RAB7A, RAC1,
RAC2, RACK1, RAD50, RAE1, RALY, RAN, RANBP1, RANBP2, RANBP6, RANGAP1, RAP1B, RAP2B, RARS1, RAVER1, RBBP4, RBBP6, RBBP7, RBM10, RBM12, RBM14, RBM22, RBM28, RBM3, RBM34, RBM39,
RBM4, RBM4B, RBM8A, RBMX, RBMXL2, RCBTB1, RCC1, RCC2, RCN2, RDX, RFC1, RFC2, RFC4, RNF149, RNF2, RNH1, RNPS1, RO60, RPA1, RPA2, RPA3, RPL10, RPL10A, RPL10L, RPL11,
RPL12, RPL13, RPL13AP3, RPL14, RPL15, RPL17, RPL18, RPL18A, RPL19, RPL21, RPL22, RPL23, RPL23A, RPL24, RPL26, RPL26L1, RPL27, RPL27A, RPL28, RPL29, RPL3, RPL30, RPL31, RPL32, RPL34,
RPL35, RPL35A, RPL36, RPL36A, RPL36AL, RPL37A, RPL38, RPL4, RPL5, RPL6, RPL7, RPL7A, RPL8, RPLP0, RPLP1, RPLP2, RPN1, RPN2, RPS10, RPS11, RPS12, RPS13, RPS14, RPS15, RPS15A,
RPS16, RPS17, RPS18, RPS19, RPS2, RPS20, RPS21, RPS23, RPS24, RPS25, RPS26, RPS27, RPS27L, RPS28, RPS29, RPS3, RPS3A, RPS4X, RPS5, RPS6, RPS6KA1, RPS6KA3, RPS6KA4, RPS6KA6, RPS7,
RPS8, RPS9, RPSA, RPTN, RRBP1, RRP1, RRP12, RRP1B, RSL1D1, RSU1, RTCB, RTRAF, RUVBL1, RUVBL2, S100A11, S100A16, S100A7, S100A8, S100A9, S1PR5, SACK1H, SACS, SAFB, SAMHD1, SAP18,
SAR1A, SAR1B, SARS1, SART3, SCAF1, SCAP, SCRIB, SCYL2, SDCBP, SDHA, SDHB, SEC11A, SEC11C, SEC22B, SEC23A, SEC23B, SEC24A, SEC24B, SEC24C, SEC31A, SEC61B, SEPTIN11, SEPTIN2, SEPTIN7, SEPTIN9,
SERBP1, SERPINB12, SERPINB13, SERPINB2, SERPINB3, SERPINB4, SERPINH1, SET, SF1, SF3A1, SF3A3, SF3B1, SF3B2, SF3B3, SF3B4, SFN, SFPQ, SGPL1, SHOC2, SIK2, SIK3, SIPA1, SLC25A1, SLC25A3, SLC25A5,
SLC25A6, SLC2A1, SLC3A2, SLC4A5, SLIRP, SMAP2, SMARCA4, SMARCA5, SMARCB1, SMARCC1, SMARCC2, SMC1A, SMC2, SMC3, SMC4, SMCHD1, SNAP23, SNAP29, SND1, SNRNP200, SNRNP27, SNRNP40, SNRNP70, SNRPA, SNRPA1,
SNRPB, SNRPB2, SNRPC, SNRPD1, SNRPD2, SNRPD3, SNRPE, SNRPF, SNRPG, SNU13, SNW1, SNX3, SON, SPCS1, SPCS2, SPCS3, SPR, SPTAN1, SPTBN1, SQSTM1, SRI, SRM, SRP14, SRP9, SRPK1,
SRPK2, SRRM1, SRRM2, SRRT, SRSF1, SRSF10, SRSF11, SRSF12, SRSF2, SRSF3, SRSF4, SRSF5, SRSF6, SRSF7, SRSF8, SRSF9, SSB, SSBP1, SSR4, SSRP1, ST13, STAT5B, STAU1, STBD1, STIP1,
STK10, STK3, STK33, STK4, STMN1, STOM, STOML2, STON2, STRAP, STRBP, STX4, STXBP3, SUB1, SUPT16H, SUPT5H, SURF4, SYK, SYNCRIP, SYNE1, TAF15, TAGLN2, TALDO1, TANK, TARDBP, TARS1,
TBC1D15, TBC1D2B, TBK1, TBKBP1, TBL2, TCERG1, TCOF1, TCP1, TECR, TENM3, TEX10, TF, TFAM, TFG, TFRC, TGM1, TGM2, TGM3, THEM6, THOC2, THOC6, THRAP3, TIA1, TIAL1, TIMM50,
TK1, TKT, TLN1, TMC1, TMED10, TMED2, TMED9, TMEM160, TMPO, TNIK, TNK1, TNK2, TNPO1, TNRC6B, TOMM34, TOP1, TOP2A, TOP2B, TP53BP1, TP63, TPM3, TPR, TRA2A, TRA2B, TRAP1,
TRAPPC3, TRIM21, TRIM28, TRIM45, TRIP12, TSLIG3A, TSR2, TTBK2, TTC9C, TTLL12, TTN, TUBA1A, TUBA1B, TUBA1C, TUBA4A, TUBB, TUBB1, TUBB3, TUBB4B, TUBB6, TUBG1, TUFM, TUT4, TXN, TYMS,
U2AF1, U2AF2, U2SURP, UACA, UBA5, UBA52, UBAP2L, UBB, UBC, UBE2L3, UBE2M, UBE2N, UBE2NL, UBL4A, UBL5, UBR4, UBTF, UCK2, ULK3, UNC45A, UNC80, UPF1, UPF2, USP15, USP39,
USP9X, UTP18, UTP3, UTRN, VAPA, VARS1, VASP, VCAM1, VCL, VCP, VDAC1, VDAC2, VIM, VPS13D, VPS26A, VPS28, VPS35, VSIG8, VTA1, VTN, WBP2, WDR11, WDR18, WDR36, WDR45B,
WDR5, WDR62, WDR77, XAB2, XPO1, XPO5, XRCC5, XRCC6, XRN2, YAE1, YARS1, YBEY, YBX1, YBX3, YES1, YTHDC1, YTHDC2, YTHDF2, YWHAB, YWHAE, YWHAG, YWHAH, YWHAQ, YWHAZ, ZBTB1,
ZBTB4, ZC3H11A, ZC3H13, ZC3H14, ZC3HAV1, ZNF326, ZNF512B, ZNF638, ZNF676, ZW10, ZYX

Gene list: RPL13A
ribosomal protein L13a. Ribosomes, the organelles that catalyze protein synthesis, consist of a small 40S subunit and a large 60S subunit. Together these subunits are composed of 4 RNA species and approximately 80 structurally distinct proteins. This gene encodes a member of the L13P family of ribosomal proteins that is a component of the 60S subunit. The encoded protein also plays a role in the repression of inflammatory genes as a component of the IFN-gamma-activated inhibitor of translation (GAIT) complex. This gene is co-transcribed with the small nucleolar RNA genes U32, U33, U34, and U35, which are located in the second, fourth, fifth, and sixth introns, respectively. As is typical for genes encoding ribosomal proteins, there are multiple processed pseudogenes of this gene dispersed throughout the genome. Alternatively spliced transcript variants encoding multiple isoforms have been observed for this gene. [provided by RefSeq, Jul 2012] (NCBI Entrez Gene Database, 23521)
Link: http://www.ncbi.nlm.nih.gov/gene/23521
